# ATPase binding

Organism: Mus musculus
Source: miEAA, miRPathDB GO Molecular function mature

microRNAs (2):
- mmu-miR-664-3p
- mmu-miR-503-5p
